microRNA set: regulation of cohesin loading (GO:0071922)
Species: Rattus norvegicus
Database: miEAA, GO Annotations indirect mature

microRNAs (2):
rno-miR-106b-5p rno-miR-93-5p
